Organism: Drosophila melanogaster
Source: Alliance of Genome Resources disease annotations
Evidence codes: IEA electronic annotation

Associated genes (11):
- Dif (Dorsal-related immunity factor): implicated via orthology, IEA based on RELA (Hsa)
- dl (dorsal): implicated via orthology, IEA based on RELA (Hsa)
- heix (heixuedian): implicated, CEA (P{lacW}heix<k11403>|heix<1>) PMID:29213118
- Hsc70-1 (Heat shock protein 70 cognate 1): implicated via orthology, IEA based on Hspa1b (Rno)
- Hsc70-4 (Heat shock protein 70 cognate 4): implicated via orthology, IEA based on Hspa1b (Rno)
- Mad1 (Mitotic arrest-deficient 1): implicated via orthology, IEA based on MAD1L1 (Hsa)
- Mi-2 (Mi-2): implicated via orthology, IEA based on CHD4 (Hsa)
- Paf-AHalpha (Platelet-activating factor acetylhydrolase alpha): implicated via orthology, IEA based on PAFAH1B2 (Hsa)
- Prosbeta1 (Proteasome beta1 subunit): implicated via orthology, IEA based on PSMB9 (Hsa)
- Stat92E (Signal-transducer and activator of transcription protein at 92E): implicated via orthology, IEA based on STAT5B (Hsa)
- tefu (telomere fusion): implicated via orthology, IEA based on Atm (Rno)

Further genes annotated to more specific terms (212):
Abl, Acer, achi, Ak3, Ance, Ance-2, Ance-3, Ance-4, Ance-5, AnxB11, aop, ARY, Bhmt, Blimp-1, Btk, btl, C15, cact, Calr, Cbl, Ccn, CG10226, CG10283, CG10621, CG10863,
CG13950, CG14882, CG31294, CG34274, CG34297, CG34355, CG3556, CG5969, CG6788, CG6980, CG7560, CG7786, CG8891, CG9095, CG9436, Cht10, Cht7, Cht9, Clamp, Cont, Cph, CTCF, CycD, Cyp18a1, Cyp303a1,
Cyp304a1, Cyp305a1, Cyp6a13, Cyp6a14, Cyp6a16, Cyp6a17, Cyp6a18, Cyp6a19, Cyp6a20, Cyp6a23, Cyp6a8, Cyp6a9, Cyp6d2, Cyp6d4, Cyp6g1, Cyp6g2, Cyp6v1, Cyp6w1, Cyp9b1, Cyp9b2, Cyp9c1, Cyp9f2, Cyp9f3, Cyp9h1, Dcr-1,
Dhfr, Diap1, Diap2, Dis3, DNAlig4, Dredd, E(z), Ercc1, FoxP, fs(1)h, Galphas, Gbeta13F, gpp, Gpxl, GstT1, GstT2, GstT3, GstT4, HDAC1, HDAC4, Hex-A, Hex-C, Hex-t2, His1:CG31617, His1:CG33801,
His1:CG33804, His1:CG33807, His1:CG33810, His1:CG33813, His1:CG33816, His1:CG33819, His1:CG33822, His1:CG33825, His1:CG33828, His1:CG33831, His1:CG33834, His1:CG33837, His1:CG33840, His1:CG33843, His1:CG33846, His1:CG33849, His1:CG33852, His1:CG33855, His1:CG33858, His1:CG33861, His1:CG33864, HLH3B, hop, hth, htl,
Idgf1, Idgf2, Idgf3, Idgf4, Idgf5, Idgf6, Jheh1, Jheh2, Jheh3, Jra, Kdm2, Kdm3, Kdsr, knk, kon, Ku80, Lerp, Mdr49, Mdr50, Mdr65, mei-41, mei-P26, mim, MRP, Myb,
Myc, Myd88, N, nbs, nej, nonA, nonA-l, Nop60B, Nos, Nup214, Nup358, Nup98-96, okr, p53, Pc, Pgi, phtm, Pten, Pvr, RagC-D, Ranbp21, Ras85D, RhoGAP1A, robo1, robo2,
robo3, roq, Ror, RpL10, RpL11, RpL5, RpS15, Rrp4, ry, Sdc, sens-2, Set2, sima, SmE, Smurf, Sod2, SPARC, spn-B, spo, spok, su(r), sv, tbrd-1, Tes, Tg,
tj, TM9SF2, trr, trx, Ts, Tsr1, Utx, Vha55, vis, Xpd, XRCC1, zfh1

Disease: lymphoma
A hematologic cancer that affects lymphocytes that reside in the lymphatic system and in blood-forming organs.
Identifier: DOID:0060058
Synonyms: germinoblastic sarcoma; germinoblastic sarcomas; germinoblastoma; germinoblastomas; lymphoid cancer; lymphomas
Parent terms: is a lymphatic system cancer; is a lymphoproliferative syndrome; is a hematologic cancer; is a Neoplasms by Histologic Type
Child terms with annotated genes: non-Hodgkin lymphoma (153); B-cell acute lymphoblastic leukemia (43); lymphoid leukemia (149); chronic lymphocytic leukemia (7); testicular lymphoma (1); central nervous system lymphoma (2); Hodgkin's lymphoma (7); gastrointestinal lymphoma (1)
